DLX5 (distal-less homeobox 5)
Homo sapiens, ChEA3 tissue library, skin

Content: genes co-expressed with the factor in samples of this tissue

Co-expressed genes (300):
NCCRP1 BPIFC WFDC5 LY6G6C NECTIN4 GSDMA KLK1 KPRP CSTA LCE6A KPLCE CDSN ATP6V1C2 PERP SACK1C ALOX12B SLC39A2 LGALSL DLX3 LIPM IL36RN XG ZNF750 LCE1E MAFB
SH3RF2 LRATD1 GLTP IL22RA1 ARG1 LCE2A TTC22 MFSD6 MUC15 PLBD1 ELOVL7 MPP7 SLC28A3 EGR3 AC025335.1 NMNAT3 KRT78 ZBTB7C SOX7 PGLYRP3 AADACL2 CTNNBIP1 UNC93A PROM2 CERS3
PIK3C2B SDR16C5 DAPL1 ANKRD22 PLA2G4D MAL2 KRT1 ANXA9 ELMOD1 ALOXE3 ITM2B KLF3 BLNK HOPX SERPINB13 TP53AIP1 KLF5 TPRG1 TUFT1 MPZL3 IL37 BTBD16 MAB21L4 NDRG4 DEFB1
IGSF22 LPAR5 ESYT3 GATA3 IL36B PRRG4 AQP3 CWH43 EPHX3 CYP26B1 ABLIM1 GRHL2 IL20RA TINCR GNAI1 AQP9 TET3 IL38 BMP7 NIPAL1 SLAIN2 GRHL3 NMU TGM5 ENDOU
KLK11 PGLYRP4 YBX3 RAB3D MYRFL C5orf46 MAF THEM5 RMND5A SP6 BNIPL LCE1C HAL SLC31A2 RP11-599B13.9 P2RY1 CNFN RDH12 LYPD5 FZD10 RAB10 ARHGEF35 BARX2 FOXQ1 PPP1R14C
SLC5A1 BCL11B SDR42E1 FAM89A TMEM79 ELOVL4 BCL6 CAPNS2 H3-3A TMPRSS11GP LCE5A CCDC6 SPTSSB NIPAL4 LCE2B XCR1 RNF39 ETV3 PRG4 LRIT2 SERPINA12 PARD6G LCE2D GCH1 CD9
FBXO45 GRIP1 KRT80 OTUD1 KCTD1 LYPD3 SPRR2G PPP1R13B RAET1E PDCD4 PRDM1 IL1R2 GUCY2C RAB25 HOOK1 PLEKHF2 CLIP1 KRT77 PNPLA1 FAM25C AFTPH DSG1 GATM CLEC2A OTUD7A
SPAG1 CPA4 VSIG10L REEP1 MXD1 HIPK1 LCE1F GPBP1L1 PDZD2 CHP2 PSORS1C2 CXCL14 SLC49A4 MYO6 GAREM1 OTX1 RAB6A XK SH3D19 MCUR1 PTGER3 RAB11A FAM135A EFNA3 WIF1
DMKN SBSN PELI1 CYP2C18 HLF SLC15A1 C1orf210 ABLIM2 NEBL CLINT1 ANGPTL5 SULT2B1 MYZAP DLG2 ID4 ZNF273 BTC STK24 NDFIP2 PHYHIPL CD1A RERGL RNF149 KLF8 KLRF2
FGFR2 FOXN1 DOK4 LCE1A RP11-569G9.7 USP2 FAM25A CPEB2 LORICRIN JMY EXPH5 CCDC120 LRRC1 DOCK9 TJP1 IQANK1 CMIP CPEB3 RAB11FIP1 KIF21A SERPINB7 PPP4R3A YOD1 NHLH2 SIAH1
CLDN8 AUTS2 AXIN2 GABARAPL2 CLCN3 PLAAT1 YPEL2 POF1B TFAP2C VPS36 SLC19A2 ZNF706 PPP2R2C UBE4B RAPGEF4 NAB1 BCL11A RP11-452N17.1 C11orf71 TMEM9B RORA SDR9C7 AFF1 IL18 KCNJ1
FAM25G ANKRD35 ANO1 OR7E83P SERTAD4 ALDH2 NIPAL2 TIAM1 PLEKHA1 KMT2E ACER1 HOMER2 ADRB2 LIPK YTHDC1 MIR1199 PAQR7 DAAM1 BSPRY TACSTD2 TNFRSF19 NAP1L2 PCYT1A ETV7 CLEC5A
